Planigale gilesi: curated Gene Ontology annotations
Source: UniProt-GOA
Evidence codes: ISS sequence or structural similarity

mitochondrial inner membrane (cellular component, GO:0005743)
- MT-CYB (Cytochrome b): located in, ISS
